# ELOVL2

Organism: Homo sapiens
Source: miEAA, miRTarBase mature

microRNAs (3):
hsa-miR-10a-5p, hsa-miR-17-3p, hsa-miR-26b-5p
